Organism: Homo sapiens
Source: LncTarD

Positively regulated targets (1):
- HMGB2 (high mobility group box 2): Multiple myeloma, ceRNA(miR-582-5p), PI3K/AKT signaling pathway(+);cell proliferation(+);apoptosis process(-); PMID 33707625

Regulator (lncRNA or gene): RP11-301G19.1 (endogenous retrovirus group H member 3)
